decreased white adipose tissue mass
Mus musculus, Mouse Genome Informatics, Mammalian Phenotype annotations of single-gene genotypes

decreasd physical bulk or volume of white adipose tissue

Identifier: MP:0014146
Synonyms: decreased WAT mass; reduced white adipose tissue mass
Parent terms: is a abnormal white adipose tissue mass

Genes whose perturbation gives this phenotype (12):
- Akt2 (Akt serine/threonine kinase 2): Akt2<tm1Rsg>/Akt2<tm1Rsg> PMID:12843127
- Apmap (adipocyte plasma membrane associated protein): Apmap<tm1.2Jgbs>/Apmap<tm1.2Jgbs> PMID:28559441
- Apol6 (apolipoprotein L 6): Apol6<em1Hsul>/Apol6<em1Hsul> PMID:38167864
- Arhgef11 (Rho guanine nucleotide exchange factor 11): Arhgef11<tm1.1Mak>/Arhgef11<tm1.1Mak> PMID:26512886
- Cidea (cell death-inducing DNA fragmentation factor, alpha subunit-like effector A): Cidea<tm1Pli>/Cidea<tm1Pli> PMID:12910269
- G0s2 (G0/G1 switch gene 2): G0s2<tm1Jgte>/G0s2<tm1Jgte> PMID:25381555
- Gm16364 (predicted gene 16364): Gm16364<tm2Zhaoy>/Gm16364<tm2Zhaoy> PMID:34750570
- Lclat1 (lysocardiolipin acyltransferase 1): Lclat1<tm1Yugs>/Lclat1<tm1Yugs> PMID:20674860
- Lmna (lamin A): Lmna<em1Fenz>/Lmna<+> PMID:36583724
- Lpin1 (lipin 1): Lpin1<fld>/Lpin1<fld> PMID:10884287; Lpin1<fld-2J>/Lpin1<fld-2J> PMID:11138012
- Plin1 (perilipin 1): Plin1<tm1Asg>/Plin1<tm1Asg> PMID:17401109
- Pparg (peroxisome proliferator activated receptor gamma): Pparg<tm1Auw>/Pparg<tm1Auw> PMID:14603033
